Gene set: TUBG1
Species: Homo sapiens
Database: Harmonizome dataset Pathway Commons Protein-Protein Interactions
Description: tubulin, gamma 1. This gene encodes a member of the tubulin superfamily. The encoded protein localizes to the centrosome where it binds to microtubules as part of a complex referred to as the gamma-tubulin ring complex. The protein mediates microtubule nucleation and is required for microtubule formation and progression of the cell cycle. A pseudogene of this gene is found on chromosome 7. [provided by RefSeq, Jan 2009] (NCBI Entrez Gene Database, 7283)
Link: http://www.ncbi.nlm.nih.gov/gene/7283
Set type: interacting protein
Association: protein-protein associations from low-throughput or high-throughput protein-protein interaction data
Measurement: association by data aggregation

Genes (1112):
ARHGEF1, SEPTIN2, AXIN1, NCOR1, KTI12, AP2M1, CDK11A, TUBA1C, RPL22, TUBGCP2, CCT3, MCM7, KHSRP, SUPV3L1, EIF3H, ARF4, GSDME, ACTL6A, CEP250, EPB41L3, FUS, IQGAP2, AFG2A, NIPBL, NUF2,
NINL, EXOSC6, DHX16, MAP2K2, PURA, CDC26, PIK3R2, SOX2, PSMA1, DIAPH1, CTBP1, RPS15A, UBR5, BLM, PFKM, POGZ, MORF4L2, ZNF638, FEN1, ALDH18A1, DDX5, CDC42, METTL13, RPS11, BUB1B,
EIF2B4, NPM1, TOR1AIP1, TUBGCP6, HSP90B1, TCP1, DDX39B, RIOK1, ARL1, PLK1, MARK1, PRKCI, MTHFD2, NME7, CHD7, IQGAP3, PBRM1, NEK9, MMS19, ATP5PO, ATP2A2, CEP72, SPEN, NEXN, ATM,
CHD4, SNRPA, EXOSC10, FAF1, SEC24C, DDX39A, RPS17, MYO9B, ALDH8A1, WDR18, BRCA1, CALML5, MAX, RPS15, DYNC1LI1, YME1L1, CHD3, DDX41, PSMD3, NTPCR, RAD50, RPS4X, PCBP2, DSC1, CDK3,
RACK1, TBL1XR1, MED12L, CCNT1, UBE2M, DEPDC7, YWHAB, GEMIN4, AQR, DSG1, ANAPC7, ADNP, HAUS4, YY1, HELZ, SPATC1, HSPA6, IPO4, CSK, RBM7, DPM1, IRAK1, SMARCC2, MAD2L1, LGALS7B,
SLIT2, SEH1L, ELAVL1, TIMM13, MSH2, CPNE3, MAP2K4, SPTLC1, SNRNP70, CHEK1, EIF2D, FGF3, PTBP2, PIK3R4, INSR, RPS4Y1, IDH3G, MYO1D, H2BC13, HNRNPM, RPL14, TUBA3C, CCT8, SART1, KRT19,
ELP1, NUP107, CAND1, MTA3, CCDC88A, PSMA5, XRN1, VPS36, NUP133, ARHGEF2, PRKAG1, CPSF7, TTK, BUB1, TRIM21, MRPS22, RPS6KA4, INTS8, SMARCA5, AP1G2, SYMPK, BRSK1, BCAS2, ACSL5, EXOC5,
G3BP2, TUBB1, PFDN2, EIF3I, DRG1, PXN, LENG9, BRD7, CDK2, VPS33B, LBR, BRD8, FANCD2, MZT2A, SND1, HNRNPH3, SMAP1, SENP3, THRAP3, SMG1, KIFBP, EIF3G, RPS19, DOCK1, PSMB4,
RPL36, PSMD1, DNAJA2, CNOT10, RPL6, ARAP1, HADHA, SF3A1, DOCK2, WDR5, IQGAP1, DNAJA3, MED12, EXOC2, HNRNPR, HNRNPC, SYNCRIP, MAD1L1, KIF27, SMARCD1, NDUFS3, PPM1D, EIF4ENIF1, RBBP7, AFG2B,
PSMD8, HASPIN, RFX1, SHC1, CCT6A, DDX6, SPTBN1, EIF4G2, H2BC3, PSMD5, PDCD6IP, SF3A3, CSTF3, IPO7, NUP93, SMARCC1, PABPC1, ERCC1, EIF5B, RNF2, CDK5RAP2, DIS3, KIF2C, H4C6, ZFAND3,
SPINT2, TUBB3, SUPT6H, ACTR1B, SLC25A4, RFC4, USO1, CSN3, HSPA1L, EXOC4, BRD4, EEF1A2, EDC4, PRCC, SMN2, ABCB7, NOMO2, MYBBP1A, COQ8A, MYL1, PTGES2, PCF11, RBM15, DCTN1, KIF2A,
LAMA3, DDX46, TRIP12, UBL4A, NRF1, IGF2BP2, CDK5RAP3, SCRIB, EHD4, HNRNPF, EHD1, PARP1, TP53, TRAP1, HSPH1, DCAF7, CCT5, NDUFA8, SRSF1, MRPS7, DDB1, EBNA1BP2, PSMD13, KNSTRN, NELFB,
DYNC1LI2, MARS1, POLR1C, CAMK2G, RXRB, AHNAK, BAZ1A, SLC25A1, MACF1, DDX21, SF3B3, PSMA4, RTCB, YEATS4, ATP5MF, FHOD1, OXSR1, RPL19, NUDT5, SMC2, PNMA1, INTS1, AP3B1, LRRC1, GATAD2B,
BID, RPS8, RPN1, ANAPC2, ANXA11, ENAH, PGM3, HNRNPA0, LAS1L, FBL, PRPF8, RUVBL2, DHX9, RBM45, RACGAP1, FBXO6, VPS4A, RPS18, CNTN2, AIFM1, PICALM, TAF5L, LDHA, GTF3C1, COPB1,
AURKA, CYFIP1, EEF1A1, XPO5, APBB1IP, HNRNPD, WRNIP1, MSH6, TWF1, NOP56, KHDRBS1, P4HA1, DHX8, RBBP5, NR2F6, SLC25A13, RBM10, PSME4, COL18A1, PTCD3, PARVB, GNAL, PLOD3, LIMS1, EEFSEC,
RFC3, GSK3B, MYO1B, AFG3L2, ABCF1, OAT, CCDC8, SETX, NDUFB4, EP400, HNRNPK, SLC25A6, DNAJB6, PSMC4, PUF60, AASS, MYO15B, SQSTM1, ROCK2, UPF2, HAUS5, COPA, AKAP8L, CLINT1, TOP2A,
PARD6B, SMC4, BCLAF1, SRP72, STAB1, LDLRAP1, RPS14, SRRM1, DDX17, ATR, ANAPC4, PAK4, GANAB, TNFAIP2, ATP1A1, SRSF5, ARF5, CAD, UBR2, CCNB1, RFC2, GNAS, EIF3B, IPO5, HAUS2,
BRIX1, ERCC6L, DTYMK, DDA1, HECW2, MPP2, CHTF18, TRRAP, CAPZA1, HIP1R, LUC7L2, SQOR, SYK, NCAPD2, RPL26, ARCN1, NUCLEOLIN, FUBP1, DDX19B, DDX19A, KIF20A, UBE2S, SEPTIN6, NDUFA5, NR2F2,
IK, DTL, HUWE1, TMPO, RANBP2, GTF3C4, MLKL, CDK12, TMOD3, MZT1, OLA1, PPP2CB, FBXW8, SLC25A11, USP24, CDK1, CYC1, UBE3C, TRIP13, SNX2, DDX52, LRRK2, RNF41, EIF2S1, AGRN,
ZNF121, DNM2, PARP4, NCLN, POLD1, PSMC5, NAT10, AKAP8, PSTPIP2, TUBA1A, PHB1, HSPA12A, NME1, SEC23B, ETFA, CLASP1, INTS12, RFX5, PUM1, SMCHD1, BAG2, RING1, CPSF1, TUBGCP4, PSMD4,
CDKN2AIP, CSE1L, TAF9, RBM17, NDC80, HNRNPA3, PPP2R1A, MCM3, SNW1, ILF2, HSPA5, SNX12, SNRNP200, INTS6, PAK1, PARD6A, PTGS2, DNAJC13, PHGDH, PSMB3, NUDC, CKAP5, SF3B1, DHX15, PSMD12,
DDX20, ACOT8, YWHAE, ZC3HC1, ASS1, GNAT3, IGHA1, XRCC6, ARGLU1, ACLY, PELP1, RAE1, LRWD1, MTREX, YWHAH, PCBP1, EFTUD2, MAPKAP1, PTMS, CDKN2A, KPNA1, MARK4, MYO18A, GNAT1, EPPK1,
NDEL1, MICOS10, PRKDC, ILF3, API5, FERMT1, HADHB, DISC1, SHOC2, NOLC1, MISP, ELF2, RPL5, AP1B1, SEPTIN4, PCM1, BABAM1, FLG, NONO, CCN1, PELO, PNMA2, ANAPC1, RAD21, ARFIP1,
TAF12, FANCI, RPL17, MYC, TUBGCP5, DYNC1H1, SLFN5, YWHAQ, SRSF7, GNAI3, POLR3D, PIK3R1, MDN1, GPS2, ANAPC5, CNOT12, ARPC1B, SREK1, TUBA4A, TUBB, MYL6, PKN2, ITPK1, XPOT, POLR2B,
VPS51, ARFGEF2, SF3A2, ARID1A, AHSG, MAP7, U2AF1, XRCC5, BRD2, NDUFS2, RPN2, ABCE1, LRRC47, KRT18, MTA2, UBB, TLN1, HNRNPAB, LAMP2, AKAP9, INTS3, NSUN5, CTNNA1, YWHAZ, NUP85,
NSUN2, PDLIM7, HELLS, MMP27, WAPL, SMARCE1, VPS33A, TUBG2, EEF1G, IKBKG, SRP54, NUDT21, HSPA9, DOCK8, GTF3C5, RO60, HIC2, SMC3, WASF2, CTNND1, COPS6, SMARCA2, RPL18A, SRSF6, GTF3C2,
SFI1, ERCC3, PSMA7, UMPS, ACTG1, PSMC2, ORC3, TPX2, PSMC1, SUPT16H, SPTAN1, LMNA, FGF2, SARS1, NDE1, FARSA, IRS4, PPT1, TAF15, RPL3, KPNA2, ANXA7, SEC23A, RPP30, MATR3,
SOCS1, MBD3, DDX23, PRPF3, PPP1CA, NUP153, HNRNPA2B1, H2AC19, RPS6, HSPB1, SLC25A22, BEGAIN, ZNF326, HSPA1B, ZBTB7C, PRICKLE3, SMARCAD1, LRRC40, DIAPH3, MRPS34, STAT3, HSP90AA1, RAB8B, CHD8, RNF32-DT,
MARK3, PKP3, RBMX, GTF2I, GOLGB1, RPLP2, PSMC6, RANGAP1, PCNA, CDK9, NR2C2, GATAD2A, BZW1, U2AF2, MSH3, RIF1, YTHDC2, CNOT3, PUM2, RALY, PRKN, EIF3L, SCYL2, DDX47, POLE,
PABPN1, GEMIN6, ANLN, CPSF4, RPS10, CHD1L, TLN2, TAF1, GNB4, PARVA, KIF23, PTBP1, COPG2, DOCK7, EIF4A2, SNAPC4, RPS20, ARMC5, DOCK5, DIDO1, RPL12, CDK11B, AJUBA, TARDBP, HNRNPU,
EXOC3, ALDH1B1, VASP, EIF2S2, DIMT1, MYO9A, PSMD11, PRPF19, SFXN1, UNC5B, MELK, ACTA1, TUFM, USP39, GNB2, MRE11, CDC23, USP9X, NBN, HDAC2, GTPBP4, POLR3E, MAGEE2, CCT7, CWC15,
TRIM28, EHMT1, DDX3X, EIF3E, SF3B2, RPL13A, GNB3, TRUB1, HTATSF1, STK24, EIF4A3, HDAC1, ABCF3, MVP, CCNE1, RPL4, SF3B4, SNRPE, DDX42, VRK1, PTPN14, SUMO1, EPS8L2, XPO6, GTF3C3,
INTS13, ATP5F1C, RNF17, SEC31B, RASSF8, E2F1, GNAI2, PSMD2, STAG1, NFIC, SUCLG1, UBC, PSME1, RUVBL1, CTTN, RPS7, NELFCD, PKM, H2AZ2, HK1, HSP90AB1, HAUS1, RPL24, HAUS8, KIF21A,
BICD1, HNRNPH1, RPL21, PPP2R1B, SLC25A5, SNRPD3, RCOR1, IDH3B, RPS9, PAXIP1, KANSL1, NUP160, SNUPN, UBE2N, KPNB1, RPL10L, GAPDH, USP7, PRP4K, TUBA1B, NIBAN2, RASSF1, MYO5C, MARK2, CAPG,
YBX3, EIF2S3, BCR, TUBGCP3, NSF, RPLP0, SRSF3, UBE2Q1, RFC5, WIZ, SEC61A1, COPE, ERAL1, RPL26L1, HAUS6, COPS3, NDUFS1, PFKP, RPS13, SRRM2, MLH1, MTCL2, LAMC1, ATRX, NF1,
MED4, UCHL5, DNAJA1, CDC5L, RPS5, COPB2, KIF11, THOC1, HSPA4, SLC25A12, HACD3, GTPBP1, RPS3, MAP2K3, GSPT1, PKP1, RNF130, SNRPB2, LDHAL6A, RPS23, UNC45A, DCTN2, GNAI1, STAG2, COPS5,
POLR2E, DNM1L, CPAP, THAP1, SAMHD1, RPS16, ETV6, FYTTD1, CEPT1, KNL1, RPL8, PRPF6, SNRPA1, RPL31, FIP1L1, HIGD1A, KPNA4, PYGB, PNN, FBXW7, KDM1A, GNAT2, DMAP1, TPR, PRDX4,
SRSF2, DDX1, GMPS, SSUH2, RPS3A, EXOC7, SMARCB1, PLRG1, UBA5, CEP55, C1QBP, RNGTT, USP48, TAOK1, PCNT, MSH5, KIF4A, DNMBP, SRSF11, SFPQ, MED16, PPFIA1, SRSF4, DPM3, GCDH,
IGF2BP1, EIF4A1, EEF2, SSR4, CPSF3, NCAPH, RPS6KB2, YLPM1, PSMC3, CNOT1, PYCR1, RAF1, NCOR2, PLEC, ETF1, MORF4L1, PSMB1, RPGR, NFKB2, SMC1A, ATP5F1A, USP10, TIAL1, TRMT1L, MYO1C,
NUP155, LONP1, KMT2D, CCT2, SEPTIN9, IPO13, SRP68, THOC2, RBBP4, CLP1, SUGT1, RBM4, NUP37, GULP1, FASN, DSP, MZT2B, GSK3A, SNRPD1, GNB1, RPL7, C1orf52, KCTD20, RBM39, NACC1,
RPL23, CHERP, CYFIP2, MYH9, SMARCA4, CDC20, DPF2, NAT1, PSMB5, HSPA8, BZW2, RBM14, TOP1, ACIN1, LGALS3BP, SHROOM3, COPG1, HSPD1, ZNF281, SEPTIN7, RAVER1, PRPF40A, CDC27, ILK, RNH1,
SSBP1, RAD18, ACTR2, TUBA3E, PSMA2, RPL23A, GTSE1, VIM, PARD6G, SIN3A, U2SURP, CDC16, RPL7A, PDCD5, AURKB, COX6C, GCN1, BCL7C, WASF1, TTC27, SKP1, HDLBP, RCN1, PSMA3, SNRNP40,
TOX4, POLR2A, CUL1, BTAF1, HBS1L, IGKC, HAUS3, UBN1, RNF19A, CDC73, ECT2, PPP6C, RPL11, ACTB, XPO1, IDH3A, TUBB4B, ACTR1A, TSG101, CARD10, HNRNPA1, RPS25, WDR33, LRPPRC, TANC2,
PTBP3, EWSR1, HLTF, RPS2, SCAF8, CNP, RPS27, MAP2K7, MAGED2, RPL13, IPO9, RPL10A, NCAPG, CCP110, PARD3, HACL2, GNA14, EXOC1, SRP19, PTPN23, NRG1, NEDD1, XRN2, LMO7, PWP1,
ORC2, LDHB, TNPO1, MOGS, HIRA, PSMD6, CCT4, UPF1, CPSF2, HAUS7, WDR77, BUB3
